Organism: Homo sapiens
Source: Enrichr library Virus-Host PPI P-HIPSTer 2020
Set type: human proteins that interact, or are predicted to interact, with a virus or viral protein
Resource: http://phipster.org/

Genes (15):
STAT3, NPM1, CDK2, TP53, FN1, ESR1, SUMO2, STAT1, GRB2, YWHAG, CSNK2A1, UBC, YWHAZ, ELAVL1, BRCA1

Gene list: Hepatitis C virus genotype 4 NS5B RNA-dependent RNA polymerase
